Gene set: PMC6186824 F2
Species: Homo sapiens
Database: Enrichr library PFOCR Pathways 2023
Study: PMC6186824
Set type: genes read from a pathway figure of a published paper
Resource: https://pfocr.wikipathways.org/

Genes (13):
- TRAF2 (TNF receptor associated factor 2)
- BLNK (B cell linker)
- CD19 (CD19 molecule)
- RELB (RELB proto-oncogene, NF-kB subunit)
- SYK (spleen associated tyrosine kinase)
- PLCG2 (phospholipase C gamma 2)
- BTK (Bruton tyrosine kinase)
- RARS1 (arginyl-tRNA synthetase 1)
- BCR (BCR activator of RhoGEF and GTPase)
- MTOR (mechanistic target of rapamycin kinase)
- SKP2 (S-phase kinase associated protein 2)
- TRAF3 (TNF receptor associated factor 3)
- ELK1 (ETS transcription factor ELK1)
